h89
Homo sapiens, Harmonizome dataset Phosphosite Textmining Biological Term Annotations

Set type: biological term
Association: protein-biological term associations by occurrence of biological term in abstracts of publications describing phosphosite on protein
Measurement: association by text-mining

Genes (67):
ACACA, AKT1, AQP2, AQP5, ATP1A1, ATXN1, BAD, CCAR1, CDK1, CREB1, DNM1L, DYNLRB1, EGFR, EIF4EBP1, FXYD1, GJA1, GRIA1, GSK3B, H3-3A, H3-3B, H3C1, HMGN1, IRS2, KCND2, KCNJ1,
KCNJ3, KDELR1, LCP1, MAPK1, MAPK3, MC2R, MC4R, MCOLN1, NDUFS4, NEFL, NFKB1, NOS3, OPRD1, PDE4A, PDE4B, PDE4C, PDE4D, PLIN1, PLN, PPM1B, PRKAA1, PRKACA, PRKCA, PRKCB, PRKCD,
PTK2B, RAF1, RASGRP2, RB1, RELA, RPS6KA4, RPS6KA5, SGK1, SIK3, SPTBN1, STAT3, TAL1, THOP1, TRPC6, TRPV4, VASP, WWTR1
